antigen processing and presentation of exogenous peptide antigen via MHC class II
Homo sapiens, miEAA, miRPathDB GO Biological process mature

microRNAs (12):
- hsa-miR-15a-5p
- hsa-miR-15b-5p
- hsa-miR-16-5p
- hsa-miR-195-5p
- hsa-miR-34a-5p
- hsa-miR-424-5p
- hsa-miR-4524a-5p
- hsa-miR-4524b-5p
- hsa-miR-497-5p
- hsa-miR-503-5p
- hsa-miR-646
- hsa-miR-6838-5p
